# NCIH1339

Organism: Homo sapiens
Source: Harmonizome dataset CCLE Cell Line Gene Expression Profiles
Set type: cell line
Association: gene-cell line associations by differential expression of gene across cell lines
Measurement: gene expression by microarray

cell line derived from lung (Cancer Cell Line Encyclopedia)

High expression (193):
LOC145783 SPATA31D1 SPPL2A DAW1 MTHFD2L PXT1 PPP4R3C FRG1 KCNA7 MAGEA10 CXCL5 WDR3 FAM133A FPR2 PHTF1 TNIP3 NME9 ADCY8 ZNF234 NLRP5 ZNF570 ZP1 ZNF155 PID1 SPHKAP
MYOD1 ENPP1 LOC100131691 CSF3 LOC100506469 ZNF222 PF4V1 UBA6 MAPK6 SLITRK5 RIOX1 GDAP2 CCDC91 MAGEA11 LOC145474 STC1 LOC100506358 HSPA1L PLAUR EPPIN ZNF470 LOC100506314 GPR4 SLAMF8 DNM1L
LOC401052 DNER TRAV9-2 INSYN2A FPR1 ALG10 ERGIC2 STEAP1B AP4E1 CXCL2 SPESP1 MDGA2 LINC00460 CXCL3 ZNF30 LRRC63 LINC00470 USP8 HS3ST3A1 TMSB4Y TPI1 NLGN4Y RNF111 KRT84 UBE2M
LOC100505811 ARF4 C3orf62 LOC388692 PTPRN LINC00540 MAMLD1 CEBPB LOC100505715 GCNA LOC100505592 SIPA1L1 DENND5B COPS5 ZNF404 TMX1 LMAN2L RAB12 ZC3H13 USO1 LOC100507670 C6orf58 SERPINB8 ZNF283 ZNF780B
DPPA2 CXCL1 PSMD8 AP2S1 PHF2P1 NPFFR2 TCHH FRG2C SLITRK1 KDM5D CCL20 SLC9A6 TRAF3 GPAM OSCAR ZNF805 LOC100129361 FAM209B MMGT1 CRYBG3 PALS2 ZNF619 GKN1 EID2B DNAJC25
ZNF419 TRPC1 GOLT1B USB1 SLC9A5 FGFR1OP2 BBX ZNF546 IPO8 SNHG28 IL11 CKM KCNE5 ZSCAN26 TRDN CCDC184 TRIML2 EGLN1 LEO1 MMP9 TMEM158 ECSCR EMC3 ZNF8 SLC10A4
BPNT2 SPAG4 G0S2 DNAAF4 TEX29 NIM1K PTP4A1 FCAR C7orf25 LOC100130938 RBAK SIGLEC7 CHIC2 ZNF853 MAGEA8 SLC25A14 ZNF12 KLHL42 PACRG TIGD7 CPO C18orf54 ZNF225 ZNF35 LINC00339
EIF5 VSTM1 ZNF45 FBXO17 RASL10A GRWD1 GFPT2 DNAJA2 C5orf58 PPID CHRNA1 FAM162B ODAD3 STARD3NL PKN2 TRPM6 TMEM17 JMJD6

Low expression (161):
CUL2, CCNY, ZNF248, CREM, ZNF90, MSH3, SEMA3D, ZNF33A, RHBDD2, LOC441179, LRTM2, B4GALNT4, DNAJC19, ZNF25, GLRA1, ABCB8, INO80, TSPYL3, MKRN1, PRKAB1, COPG2, GNB2, TPRN, ZNHIT1, LOC100506371,
COLCA1, OTOF, WDR25, CD37, ADGRB1, ZNF37A, SLC25A6, LELP1, BTF3P11, BCL7B, CAPS, RBM23, NDUFS4, EMILIN1, FDPS, IL1RAPL1, SGK2, FRY-AS1, ANKS4B, PDAP1, FDFT1, TMEM222, H3C11, RTN4RL1, MRPS33,
LGALS9, LOC339352, CALY, PDE6C, MGMT, MIEN1, B3GAT3, GOT1L1, GAA, ATP6V1F, SEC24C, GDF2, SEM1, MMAA, CC2D1A, PLXNA4, PCYOX1L, MDH2, C1QTNF4, TTTY5, LRRC56, KCNQ1DN, NNAT, SOX4, MGP,
CPSF4, RBP2, ROCK1, DOK2, SPACA4, CRYBG2, PUDP, C1QA, MEOX1, FBN3, BCL2L10, TMUB1, SIMC1, TUBGCP2, LZTS1, C1QB, SGSM3, IL13, LINC01816, ZSCAN25, EPB41L4A-AS1, PYROXD2, ZNF282, LRRC37A3, TRPV6,
FMC1, CACUL1, HCN2, LINC02905, EVI5L, CAPN11, PSMC2, ABHD11, INSIG1, PPP2R2D, NTN5, TRUB1, SMIM19, AGGF1, CCR6, DRG1, LHX5, TNNT2, ZNF398, MLST8, SND1, BAAT, XCR1, PMVK, TMEM213,
OXTR, AZU1, NUMA1, TUBA4B, PPA1, SLC25A43, BAHCC1, NOS1AP, SCT, STK16, INKA2, CCNG1, BTBD2, RPS14, TNNT3, GTF2I, POR, CASP2, UBE3C, CRIP3, ABCF2, TRAPPC6A, NDUFB2, PYCR1, ZNF219,
HECW1-IT1, PTPA, DENND6B, KATNAL2, PCDHGB7, TEX26-AS1, MLLT6, CCL21, DAPK3, CSN1S2AP, ADAMTS13
